positive regulation of immune response
Drosophila melanogaster, Gene Ontology annotations

Any process that activates or increases the frequency, rate or extent of the immune response, the immunological reaction of an organism to an immunogenic stimulus.

Identifier: GO:0050778
Synonyms: up regulation of immune response; up-regulation of immune response; upregulation of immune response
Parent terms: is a positive regulation of immune system process; is a positive regulation of response to stimulus; is a regulation of immune response
Regulates: positively regulates immune response
Child terms with annotated genes: activation of immune response (36); positive regulation of humoral immune response (60); positive regulation of innate immune response (97)
Aspect: biological process
Evidence codes: IEA electronic annotation; IMP mutant phenotype

Genes annotated directly (3):
- chico (chico): involved in, IMP PMID:17681604
- puc (puckered): involved in, IMP PMID:17681604
- foxo (forkhead box, sub-group O): involved in, IEA

Further genes annotated to more specific terms (139):
- ac (achaete)
- akirin (akirin)
- Aos1 (Activator of SUMO 1)
- aub (aubergine)
- ben (bendless)
- betaCOP (Coat Protein (coatomer) beta)
- bnl (branchless)
- bsk (basket)
- btl (breathless)
- cactin (cactin)
- cad (caudal)
- CG1299 (uncharacterized protein)
- CG13373 (uncharacterized protein)
- CG13994 (uncharacterized protein)
- CG30371 (uncharacterized protein)
- CG30375 (uncharacterized protein)
- CG3176 (uncharacterized protein)
- CG32795 (uncharacterized protein)
- CG32817 (uncharacterized protein)
- CG3700 (uncharacterized protein)
- CG42359 (uncharacterized protein)
- CG42830 (uncharacterized protein)
- CG4325 (uncharacterized protein)
- CG4927 (uncharacterized protein)
- CG4968 (uncharacterized protein)
- CG8046 (uncharacterized protein)
- CG9733 (uncharacterized protein)
- cGlr1 (cGAS-like receptor 1)
- cGlr2 (cGAS-like receptor 2)
- Charon (charon)
- CNT2 (Concentrative nucleoside transporter 2)
- Crag (Calmodulin-binding protein related to a Rab3 GDP/GTP exchange protein)
- Dcr-2 (Dicer-2)
- dgrn (degringolade)
- Diap2 (Death-associated inhibitor of apoptosis 2)
- Dif (Dorsal-related immunity factor)
- dl (dorsal)
- DMAP1 (DNA methyltransferase 1 associated protein 1)
- Doa (Darkener of apricot)
- DPCoAC (Dephosphocoenzyme A carrier)
- DptA (Diptericin A)
- Dredd (Death related ced-3/Nedd2-like caspase)
- Dro (Drosocin)
- ECSIT (ECSIT)
- eff (effete)
- eIF3f1 (eukaryotic translation initiation factor 3 subunit f1)
- EMRE (Essential MCU regulator)
- Etl1 (Etl1)
- Fadd (Fas-associated death domain)
- Gbp1 (Growth-blocking peptide 1)
- GNBP1 (Gram-negative bacteria binding protein 1)
- GNBP2 (Gram-negative bacteria binding protein 2)
- GNBP3 (Gram-negative bacteria binding protein 3)
- Gprk2 (G protein-coupled receptor kinase 2)
- grass (Gram-positive Specific Serine protease)
- Hat1 (Histone acetyltransferase 1)
- Hayan (hayan)
- HBS1 (HBS1)
- hep (hemipterous)
- Herc4 (HECT and RLD domain containing E3 ubiquitin ligase 4)
- Hr78 (Hormone-receptor-like in 78)
- htl (heartless)
- hyd (hyperplastic discs)
- Ide (Insulin degrading metalloproteinase)
- IKKbeta (I-kappaB kinase beta)
- IKKepsilon (I-kappaB kinase epsilon)
- imd (immune deficiency)
- Jra (Jun-related antigen)
- kay (kayak)
- key (kenny)
- Kots (Kotsubu)
- kug (kugelei)
- LanB1 (LanB1)
- lncRNA:CR33942 (long non-coding RNA:CR33942)
- lncRNA:Vinr (VSR interacting RNA)
- lola (longitudinals lacking)
- LUBEL (Linear Ubiquitin E3 ligase)
- lwr (lesswright)
- MED25 (Mediator complex subunit 25)
- mir-308 (mir-308 stem loop)
- Mmp2 (Matrix metalloproteinase 2)
- modSP (modular serine protease)
- mop (myopic)
- Mt2 (Methyltransferase 2)
- mtd (mustard)
- Myd88 (Myd88)
- Nsun5 (Nop2/Sun-like domain containing protein 5)
- Ntf-2 (Nuclear transport factor-2)
- Parp1 (Poly-(ADP-ribose) polymerase 1)
- PDCD-5 (Programmed Cell Death 5)
- PGRP-LA (Peptidoglycan recognition protein LA)
- PGRP-LC (Peptidoglycan recognition protein LC)
- PGRP-LE (Peptidoglycan recognition protein LE)
- PGRP-SA (Peptidoglycan recognition protein SA)
- PGRP-SD (Peptidoglycan recognition protein SD)
- Pitslre (pitslre)
- Pli (Pellino)
- pll (pelle)
- pnr (pannier)
- Pp1alpha-96A (Protein phosphatase 1alpha at 96A)
- psh (persephone)
- psidin (phagocyte signaling impaired)
- Ptip (PAX transcription activation domain interacting protein)
- Pvf2 (PDGF- and VEGF-related factor 2)
- Rassf (Ras association family member)
- Rel (Relish)
- RluA-2 (RluA pseudouridine synthase 2)
- Sec31 (Secretory 31)
- senju (senju)
- sick (sickie)
- smog (smog)
- snoRNA:U3:9B (ncRNA)
- Sp7 (Serine protease 7)
- SPE (Spatzle-Processing Enzyme)
- sphe (spheroide)
- Spt6 (Spt6)
- spz (spatzle)
- spz5 (spatzle 5)
- Sting (sting)
- Su(var)2-10 (Suppressor of variegation 2-10)
- Sumo (Small ubiquitin like modifier)
- Tab2 (TAK1-associated binding protein 2)
- Tak1 (TGF-beta activated kinase 1)
- Tehao (tehao)
- teq (Tequila)
- Tl (Toll)
- Toll-7 (Toll-7)
- Traf6 (TNF-receptor-associated factor 6)
- tub (tube)
- Uba2 (Ubiquitin-like activating enzyme 2)
- Uba3 (Ubiquitin-like activating enzyme 3)
- Ubc4 (Ubiquitin conjugating enzyme 4)
- Ubc7 (Ubiquitin conjugating enzyme 7)
- UbcE2M (NEDD8-conjugating enzyme UbcE2M)
- Uev1A (Ubiquitin-conjugating enzyme variant 1A)
- ush (u-shaped)
- velo (veloren)
- vvl (ventral veins lacking)
- wisp (wispy)
